# ZNF138 (zinc finger protein 138)

Organism: Homo sapiens
Source: ChEA3 tissue library, muscle
Content: genes co-expressed with the factor in samples of this tissue

Co-expressed genes (300):
NPM1P8 ZNF737 RPSAP36 DDI2 ZNF253 ZNF595 RP4-814D15.2 HMGB1P39 RP11-767N6.2 RPL5P4 ZMYM5 BNIP3P37 RPL21P135 BMS1P10 EEF1B2P7 RPL13AP3 RPSAP21 RP11-216N14.7 RP11-1348G14.1 SERBP1P6 RP11-618N24.1 RP4-682C21.2 RPL23AP18 TAS2R4 HSP90B2P
RP11-64K7.1 RPL23AP58 AC019181.3 RP11-146N23.1 BMS1P15 RPL10AP6 CAP2P1 EEF1A1P30 RPL24P7 EEF1GP3 HMGB1P31 RP11-144C15.2 HSP90AB4P RPL10AP1 RP11-275F13.3 RP11-299L17.1 ZNF90P3 RP11-553P9.1 NDE1P2 ZNF680 EIF4BP5 ZNF708 NPM1P29 BMS1P8 RPL5P23
CTD-2270N23.1 RPL19P20 GAPDHP70 DBIL5P2 NOTO TPT1P12 BTF3P12 HMGB1P14 RP11-295P9.2 RP11-278C7.1 RPS7P11 AL023875.1 RPL7P7 NPM1P37 TNPO1P1 RPL7P11 RP11-346M5.1 RPL5P30 RPL13AP6 RP11-467H10.1 AC017035.2 EEF1B2P4 RPSAP6 PRORSD1P AC064850.4
GAPDHP61 RPS14P8 RPL7AP60 HADHAP1 RPS4XP1 AC009245.3 ATP1B1P1 TFF2 RPL5P24 ZNF157 RP11-259P15.3 ZNF721 TPT1P10 EEF1GP5 RPL7P52 NPM1P27 RPS4XP14 RPL7P23 RPL10L HNRNPKP1 RPSAP47 TNPO1P2 NPM1P25 EIF4BP7 TPT1P4
AC000089.3 RP11-328C8.2 HSPD1P16 RP11-133N21.7 RP11-280O24.3 HNRNPLP2 SERBP1P5 SLC25A3P2 HNRNPA1P53 ATP5F1AP2 RP11-294O2.1 RP11-438L7.3 SKP1P1 HNRNPA1P35 HMGB1P11 SDR16C6P RPL7AP30 HNRNPA1P70 TPT1P14 AC010412.1 AC022405.1 RPL9P31 RP5-875O13.6 TYW1 YWHAEP5
SMG1P6 GTF2IP5 RP11-570L14.1 RP11-577H5.1 HSPA9P1 UBE3AP2 ECT2L CCT8P1 ATP5F1AP3 GAPDHP76 HERC2P10 RP11-643G16.4 RPL5P29 EEF1A1P25 TPT1P5 GAPDHP73 CH17-260O16.1 IPO8P1 HMGB1P3 RP11-583F2.1 TPM3P6 HSPA8P14 ST13P13 SUCLA2P1 RP11-379K17.5
CTC-543D15.1 NDUFA9P1 RPS6P25 AC139143.2 GAPDHP25 RP4-764D2.1 AP000687.1 SPATA31A7 RP11-439L8.2 EEF1B2P1 RPL6P29 RP11-516A11.1 RPL10P15 RP11-507E23.1 CTA-351J1.1 EIF4A2P3 INSL3 KLRG1 AC105339.1 HNRNPA1P14 ACTG1P10 PARP1P1 RPL23AP32 SEC14L1P1 GOT2P2
RP11-744H18.1 RPS7P7 AC111200.2 AF111168.1 RP11-281O15.7 UBBP2 RPL23AP48 ACTG1P12 EEF1A1P8 FTH1P7 RP5-1056L3.3 ATP5PDP4 CTD-2010I16.1 TPM4P1 RPL4P6 ST13P5 RP11-378G13.2 YBX1P10 HMGB1P8 GAPDHP72 DLEC1 AC027612.3 TRMT10B RP3-403A15.5 RP11-1H15.1
EEF1B2P3 CH17-12M21.1 ALDOAP2 ALDOAP1 RP11-564A8.4 FTH1P4 HNRNPA1P50 NBPF2P GOT2P3 ANKRD19P TPI1P3 GAPDHP65 RPSAP14 ACTG1P21 RP11-364B6.2 GRAMD4P7 HSPD1P1 RP11-345J13.1 EEF1A1P32 RP1-145M24.1 GAPDHP69 PRDX3P1 OR4F13P CCDC27 RPL23AP64
COX6B2 RPL5P9 NPIPB6 HSPB9 ZNF100 RP11-75L1.2 EIF3EP1 RP11-343H5.4 GAPDHP74 EEF1A1P4 HSP90AA6P OBSCN-AS1 HSPA8P1 CFHR3 RP11-480I12.9 GAPDHP46 NPIPA3 MKRN9P CYCSP45 AC026248.1 RPL7P27 SLAMF6 RPS11P5 CYP21A2 VWFP1
ZNF92 PMCHL1 CTB-52I2.4 EEF1A1P19 PSMC1P2 SPATA31C1 GGNBP1 HSPA8P9 EEF1A1P14 FFAR1 RP11-297L17.6 ST13P15 HNRNPA1P16 TMSB4Y LA16C-3G11.7 RP11-367G18.2 TPT1P9 GAPDHP60 FTH1P16 HSPA8P5 GDAP1 HSPA8P4 AC010240.2 RP11-927P21.5 PEAK3
AARD RPSAP18 RPL7P32 PADI1 CIBAR1P2 ZNF107 ZNF257 ACTG1P14 AP006285.1 AP006285.2 AKR1D1 HSPA8P8 ZNF684 ALOX12P2 TBX6 PZP ZNF208 NBPF7P AC017081.1 AC017081.3 CTD-2561J22.2 TMEM78 MYL10 RP11-52B19.10 ZNF615
